oogenesis
Mus musculus, Gene Ontology annotations

The complete process of formation and maturation of an ovum or female gamete from a primordial female germ cell. Examples of this process are found in Mus musculus and Drosophila melanogaster.

Identifier: GO:0048477
Synonyms: ovum development
Parent terms: is a germ cell development; is a female gamete generation
Child terms with annotated genes: oocyte differentiation (61); mammalian oogenesis stage (13); egg coat formation (2); female germ-line stem cell asymmetric division (1)
Aspect: biological process
Evidence codes: IBA biological aspect of ancestor; IDA direct assay; IEA electronic annotation; IEP expression pattern; IGI genetic interaction; IMP mutant phenotype

Genes annotated directly (41):
- 4930447C04Rik (RIKEN cDNA 4930447C04 gene): involved in, IMP PMID:27796301; IMP PMID:33508233; IBA
- Adrm1 (adhesion regulating molecule 1 26S proteasome ubiquitin receptor): involved in, IMP PMID:21048919
- Aspm (abnormal spindle microtubule assembly): acts upstream of or within, IMP PMID:20823249
- Bcas2 (BCAS2 pre-mRNA processing factor): acts upstream of or within, IMP PMID:34972250
- Ddx20 (DEAD box helicase 20): acts upstream of or within, IMP PMID:18258677
- Dmc1 (DNA meiotic recombinase 1): acts upstream of or within, IGI with Mei1 PMID:15928951; IMP PMID:15928951
- Ercc1 (excision repair cross-complementing rodent repair deficiency, complementation group 1): acts upstream of or within, IMP (occurs in ovary) PMID:12466203
- Fmn2 (formin 2): involved in, IMP PMID:12447394
- Hexb (hexosaminidase B): acts upstream of or within, IMP PMID:9223328
- Hormad1 (HORMA domain containing 1): involved in, IMP PMID:21079677; IMP PMID:21478856
- Iho1 (interactor of HORMAD1 1): involved in, IMP PMID:27723721
- Kash5 (KASH domain containing 5): acts upstream of or within, IMP PMID:24062341
- Kat8 (K(lysine) acetyltransferase 8): involved in, IDA PMID:28506985
- Kmt2d (lysine (K)-specific methyltransferase 2D): involved in, IMP PMID:20808952
- Lsm14b (LSM family member 14B): involved in, IMP PMID:37083226
- Majin (membrane anchored junction protein): acts upstream of or within, IMP PMID:34326397
- Marf1 (meiosis regulator and mRNA stability 1): involved in, IMP PMID:22442484
- Mcmdc2 (minichromosome maintenance domain containing 2): acts upstream of or within, IMP PMID:27760146
- Mdk (midkine): involved in, IMP PMID:17121547; IEA
- Mei1 (meiotic double-stranded break formation protein 1): acts upstream of or within, IGI with Dmc1 PMID:15928951; IMP PMID:15928951
- Mei4 (meiotic double-stranded break formation protein 4): acts upstream of or within, IMP PMID:20551173 | involved in, IBA
- Meiosin (meiosis initiator): involved in, IMP PMID:32032549
- Mettl3 (methyltransferase 3, N6-adenosine-methyltransferase complex catalytic subunit): involved in, IMP PMID:32943573
- Mlh1 (mutL homolog 1): acts upstream of or within, IMP PMID:8674118
- Nanos1 (nanos C2HC-type zinc finger 1): involved in, IBA
- Nanos2 (nanos C2HC-type zinc finger 2): involved in, IBA
- Nanos3 (nanos C2HC-type zinc finger 3): acts upstream of or within, IMP (occurs in gonad) PMID:12947200 | involved in, IBA
- Piwil2 (piwi-like RNA-mediated gene silencing 2): involved in, IEP PMID:18404146
- Pld6 (phospholipase D family member 6): involved in, IBA
- Ptn (pleiotrophin): involved in, IMP PMID:17121547; IEA
- Rbm46 (RNA binding motif protein 46): involved in, IMP PMID:36726756
- Rec114 (REC114 meiotic recombination protein): involved in, IDA PMID:30569039
- Sebox (SEBOX homeobox): acts upstream of or within, IMP (occurs in ovary) PMID:22805237
- Sohlh1 (spermatogenesis and oogenesis specific basic helix-loop-helix 1): acts upstream of or within, IMP (occurs in ovary) PMID:16690745
- Spdya (speedy/RINGO cell cycle regulator family, member A): acts upstream of or within, IMP PMID:28031483
- Spo11 (SPO11 initiator of meiotic double stranded breaks): acts upstream of or within, IMP PMID:22530760
- Src (src proto-oncogene, non-receptor tyrosine kinase): acts upstream of or within, IMP PMID:16007215
- Stra8 (stimulated by retinoic acid gene 8): involved in, IMP PMID:32032549; IBA
- Terb2 (telomere repeat binding bouquet formation protein 2): acts upstream of or within, IMP PMID:30718482
- Trip13 (thyroid hormone receptor interactor 13): involved in, IMP PMID:20711356
- Ybx2 (Y box protein 2): acts upstream of or within, IMP (occurs in ovary) PMID:15824319

Further genes annotated to more specific terms (66):
- Ptk2b (PTK2 protein tyrosine kinase 2 beta)
- Fancb (Fanconi anemia, complementation group B)
- Akt1 (Akt serine/threonine kinase 1)
- Ythdc2 (YTH domain containing 2)
- Tut7 (terminal uridylyl transferase 7)
- Zp3 (zona pellucida glycoprotein 3)
- Pde3a (phosphodiesterase 3A, cGMP inhibited)
- Inhbb (inhibin beta-B)
- Tm9sf5 (transmembrane 9 superfamily member 5)
- Zglp1 (zinc finger, GATA-like protein 1)
- Meioc (meiosis specific with coiled-coil domain)
- Ythdf2 (YTH N6-methyladenosine RNA binding protein 2)
- Bcl2 (B cell leukemia/lymphoma 2)
- Gdf9 (growth differentiation factor 9)
- Rxfp2 (relaxin/insulin-like family peptide receptor 2)
- Ednra (endothelin receptor type A)
- Insl3 (insulin-like 3)
- Ythdc1 (YTH domain containing 1)
- Npr2 (natriuretic peptide receptor 2)
- Oosp2 (oocyte secreted protein 2)
- Zar1 (zygote arrest 1)
- Zfp830 (zinc finger protein 830)
- Tdrd5 (tudor domain containing 5)
- Gpr149 (G protein-coupled receptor 149)
- Cntrl (centriolin)
- Tnfaip6 (tumor necrosis factor alpha induced protein 6)
- Sohlh2 (spermatogenesis and oogenesis specific basic helix-loop-helix 2)
- Wnt4 (WNT family member 4)
- Rps6ka2 (ribosomal protein S6 kinase A2)
- Dazl (deleted in azoospermia-like)
- Bmpr1b (bone morphogenetic protein receptor, type 1B)
- Washc5 (WASH complex subunit 5)
- Cdc25b (cell division cycle 25B)
- Npm2 (nucleophosmin/nucleoplasmin 2)
- Tdrd7 (tudor domain containing 7)
- Fbxo5 (F-box protein 5)
- Lgr5 (leucine rich repeat containing G protein coupled receptor 5)
- Rab24 (RAB24, member RAS oncogene family)
- Zfx (zinc finger protein X-linked)
- Nppc (natriuretic peptide type C)
- Ereg (epiregulin)
- Tdrd6 (tudor domain containing 6)
- Ihh (Indian hedgehog)
- Amh (anti-Mullerian hormone)
- Tut4 (terminal uridylyl transferase 4)
- Tdrd1 (tudor domain containing 1)
- Plcb1 (phospholipase C, beta 1)
- Ptx3 (pentraxin related gene)
- Mos (Mos proto-oncogene, serine/threonine kinase)
- Ccnb1 (cyclin B1)
- Asb7 (ankyrin repeat and SOCS box-containing 7)
- Dcaf13 (DDB1 and CUL4 associated factor 13)
- Ezhip (EZH inhibitory protein)
- Dmrt1 (doublesex and mab-3 related transcription factor 1)
- Rec8 (REC8 meiotic recombination protein)
- Washc1 (WASH complex subunit 1)
- Rps6 (ribosomal protein S6)
- Oog1 (oogenesin 1)
- Edn1 (endothelin 1)
- Tdrkh (tudor and KH domain containing protein)
- Ctnnb1 (catenin beta 1)
- Foxo3 (forkhead box O3)
- Zar1l (zygote arrest 1-like)
- Pabpc1l (poly(A) binding protein, cytoplasmic 1-like)
- Brca2 (breast cancer 2, early onset)
- Atm (ataxia telangiectasia mutated)
